ephrin receptor binding (GO:0046875)
Caenorhabditis elegans, WormEnrichr library GO Molecular Function AutoRIF Predicted zscore

Set type: genes predicted for the term from their co-expression with genes already linked to it

Genes (200):
abts-3, acy-1, aex-3, apa-2, apl-1, atgp-1, attf-4, B0198.3, bam-2, bug-1, C02B10.3, C11E4.6, C29H12.6, C35E7.4, camt-1, ccb-1, cdh-9, cdka-1, cest-19, cfi-1, che-12, che-3, cla-1, clip-1, cpna-5,
ctbp-1, daf-19, ddr-2, dep-1, dgk-1, DH11.5, dlk-1, dop-5, dyc-1, dyn-1, dys-1, egl-10, egl-19, egl-2, egl-30, egl-44, egl-8, ephx-1, exc-5, exc-7, F10E7.9, F10G8.8, F11D5.1, F26F12.3, F28E10.1,
F32B5.7, F33G12.6, F42C5.9, F43B10.1, F54C8.6, F54E4.3, F57A8.1, feh-1, fln-2, fmi-1, fmil-1, frm-3, frm-7, gar-3, gbb-1, gid-2, gogo-1, gpa-7, gpb-1, gpcp-1, H10E21.5, hda-4, hif-1, hlb-1, hlh-30,
inx-1, jac-1, jip-1, jmjd-3.1, jnk-1, jph-1, K05F1.6, K09F5.6, kin-2, kin-29, klc-2, klp-4, lad-2, ldb-1, lev-10, lgc-39, lim-9, lin-14, lin-59, M02E1.1, madd-2, magi-1, mapk-15, max-1, mfsd-6,
mig-10, mig-39, miz-1, mpz-1, ncam-1, nep-11, nep-21, nep-26, nhr-1, nhr-3, nlg-1, nlr-1, nrx-1, olrn-1, pac-1, pde-4, pef-1, pitp-1, plc-1, plx-2, pqn-18, ptl-1, ptp-1, ptp-3, ptr-5,
qui-1, rbf-1, rgs-1, rgs-6, rhgf-1, rig-1, rig-3, rpm-1, rpy-1, sad-1, sem-4, shl-1, shn-1, sipa-1, slo-1, sma-9, snf-11, spc-1, spv-1, sup-12, sup-37, syd-1, syd-2, syg-1, syg-2,
T13H5.1, T14B1.1, T23F2.2, T28D6.4, tag-180, tag-278, tax-6, tmc-1, tom-1, tpa-1, twk-2, uig-1, unc-1, unc-10, unc-103, unc-104, unc-13, unc-14, unc-16, unc-18, unc-2, unc-36, unc-41, unc-44, unc-53,
unc-64, unc-7, unc-70, unc-73, unc-79, unc-80, unc-82, unc-83, unc-9, vab-3, W03G11.4, W06H8.6, wdfy-3, Y43F8C.3, Y47A7.2, Y54G2A.26, Y64G10A.7, Y73F8A.5, Y97E10AR.1, zag-1, zfh-2, zfp-1, ZK265.7, ZK287.1, zoo-1
